MP_EMBRYONIC_LETHALITY_DURING_ORGANOGENESIS_COMPLETE_PENETRANCE
Mus musculus, MSigDB 2026.2.Mm, Mammalian Phenotype Ontology

death of all organisms of a given genotype in a population between embryo turning and the completion of organogenesis (Mus: E9-9.5 to less than E14)

Exact source: MP:0011098

Members (712):
Capns1, Supv3l1, Glmn, Pdcd10, Sumo2, Slc31a1, Hira, Hgs, Col5a1, Notch1, Hacd2, Thoc6, Fadd, Pigl, Lamc1, Smad1, Tsc2, Crb2, Sp1, Clspn, Krit1, Ubb, Kctd10, Plod3, Trub2,
Mapk7, Myh6, Chm, Cubn, Ddb1, Atp1b1, Vcan, Hand1, Shox2, Colgalt1, Stip1, Disp1, Pnn, Elp2, Erbb3, Fgf8, Nr5a2, Tmem70, Gpr161, Ubp1, Etv6, Dad1, Myocd, Hhex, Ccnf,
Map2k5, Qki, Fdx1, Ldha, Pgm1, Rps24, Rad9a, Hif1a, Slc8a1, Cep164, Hdac1, Kcnh2, Ncoa6, Stt3b, Kras, Snx13, Cops6, Fitm2, Bcor, Dnaaf2, Wasl, Strap, Atp6v1h, Mdm4, Ecsit,
Septin9, Bap1, Ern1, Phgdh, Smad2, Met, Dcp1a, Myh7, Mesp1, Bcl9l, Map3k3, Cep120, Meis1, Kmt2d, Ccdc134, C1galt1c1, Rb1, Ikbkb, Zfp553, Stil, Sec23a, Smo, Sqle, Acvrl1, Eif4g2,
Col5a2, Smim26, Ppp2ca, Cdnf, Pnpla6, Fgd5, Usb1, Rhbdf1, S1pr4, Dlc1, C1qbp, Folr1, Med1, Cdc20, Erbb4, Xiap, Nr2f2, Rad51d, Tln1, Palb2, Numa1, Mecom, Tfdp1, Surf1, Zfp949,
Apc, Itga5, Pold1, Sufu, Inpp5k, Fgfr2, Grhl2, Sec24d, Ift46, Apex1, Lemd2, Rpl5, Pitrm1, Plod2, Rbpj, Smc6, Flt1, Armh3, Wnt3, Wdr35, Arnt, Kdm1a, Dnajb6, Mthfd1l, Ap1m1,
Tbx20, Cripto, Hsp90ab1, Mre11a, Gata4, Csde1, Xbp1, Mapk14, Morc2a, Mau2, Sf1, Cables2, Immt, Mpi, Nhlrc2, Zeb2, Pisd, Rttn, Gata6, Ppp4c, Epas1, Bmp10, Chp1, Eloa, Scn5a,
Trp53, Hnrnpu, Kif20b, Hbs1l, Hcn4, T, Erg, Xrcc3, Cul4b, Ttbk2, Kmt2b, Nipbl, Zfp148, Magoh, Rnaseh1, Gtf2ird1, Arglu1, Nckap1, Mapk1, Ipmk, Zfpm1, Suz12, Traf7, Cdh5, Tfam,
Hes1, Kdm8, Lmbrd1, Pkd2, Arid1a, Dap3, Raf1, Bag1, Chmp5, Vhl, Por, Pkp2, Tpm1, Tbx5, Bptf, Brpf1, Arap3, Reck, Ptprj, Abcb10, Dsp, Foxo1, Ctnnal1, Ptpn11, P3h2,
Mixl1, Otulin, Cpox, Gcn1, Rab1a, Rraga, Gpr107, Brca2, Coq7, Tet1, Fntb, Cox17, Sema5a, Epor, Lamtor2, Emg1, Rac1, Aifm1, Hspb7, Mterf3, Phox2b, Wrap53, Tdg, Cluap1, Senp2,
Dars1, Nkx2-5, Dync2i1, Angpt1, Trim28, Foxa2, Slc39a4, Tonsl, Fgfr1, Ndufa5, Grk2, Cert1, Rprd2, Ppp3r1, Fli1, Wdr4, Kat2a, Esrrb, Abi1, Pax3, Foxh1, Efnb2, Urm1, Shc1, Fktn,
Col1a1, Arf4, Cycs, Pabir1, Brca1, Epb41l5, Fendrr, Tacc3, Cop1, Pdgfra, Trim71, Isl1, Trip12, Ift172, Gcm1, Txn2, Klf1, Gjb2, Cimap3, Tsc1, Telo2, Rdh10, Diaph3, Bicral, Tbx4,
Ephb4, Aldh1a2, Sox9, H2-Oa, Foxf1, Ikbkg, Set, Tctn3, Slc25a37, Dph3, Ryr2, Dusp9, Slc34a2, Pomt2, Dlx3, Smyd1, S1pr1, Dot1l, Yap1, Fancl, Zfpm2, Jag1, Arpc1a, Lhx1, Slc30a9,
Ascl2, Dab2, Pigq, Chd7, Hsd17b7, Tgds, Got2, Nsdhl, Vps33b, Wnt3a, Tcf7l1, Itga4, Tbx6, Alas2, Kat7, Smad5, Tal1, Rasa1, Notch2, Pgap2, Ubr4, Rad54l2, Rictor, Zmiz1, Anxa7,
Sox17, Cep20, Gm42742, Pinx1, Wasf2, Rbm24, Fbxl5, Ciao3, Ercc6l, Acvr1, Fosl1, B4galt5, Mesp2, Toe1, Arl13b, Wls, Mgat1, Pomt1, Csk, Il11ra1, Hspd1, Erbb2, Has2, Ptk2, Cdh2,
Slc25a19, Tgfbr1, Hic1, Tbx2, Runx1, Adm, Nsd1, Tecr, Crebbp, Ppp1r35, Akap13, Rapgef1, Peg10, Uhrf1, Vcam1, Myc, Txnrd2, Klf2, Map3k7, Gata3, Sos1, Pdpk1, Ift88, Serpinh1, Dync2h1,
Bmp4, Lefty2, Osr1, Lats2, Ebp, Barx1, Spty2d1, Ehmt1, Tbx3, Rtel1, Pik3ca, Septin11, Glrx3, Prkar1a, Smg1, Atrx, Flt4, F3, Tnnt2, Cd2bp2, Mbd4, Rad17, Ddx6, Arhgef7, Nrp1,
Mib1, Ddrgk1, Kif5b, Dll4, Zic2, Mef2c, Gmeb2, Hus1, Ift140, Ptbp1, Wdr48, Huwe1, Pdia3, Jak2, P4ha1, Gatad2a, Ndufb8, Stk11, Ubr5, Casc3, Zfp36l1, Tmed2, Pak4, Ufl1, Bub1,
Ift52, Ilk, Pofut1, Bltp2, Fam210a, Prkcsh, Rnf2, Wnk1, Adar, Egln1, Dpm1, Fech, Fbxw11, Fn1, Zfx, Nsun3, Braf, Spint1, Nf1, Kdm6a, Pnp, Bcar1, Mlst8, Pparg, Dnm1l,
Ep300, Unc5b, Cbfb, Lrp1, Hdac7, Med24, Mycn, Rrn3, Mpc2, Myh9, Tmod1, Pard3, Sart1, Bcas3, Tedc2, Kdm2b, Exoc3l4, Rbm15, Slc30a1, Gch1, Ncstn, Rnf111, Plcg1, Dync2i2, Pten,
Ddx42, Polr2m, Nfe2l1, Gna13, Jarid2, Fen1, Frs2, Tjp1, Prkci, Smarca4, Ep400, Akirin2, Tnrc6a, Gata2, Smarcd3, Prdm1, Fgf13, Exoc4, Tenm4, Adamts9, Acd, Fbn1, Wdr19, Aph1a, Sephs1,
Ehmt2, Gtf2i, Rnaseh2c, Ovol2, Map2k1, Rnf7, Gdi2, Bmpr2, Xist, Mtor, Lipt1, Fbxw7, Commd9, Dennd1a, Tab2, Ddx11, Actb, Pip5k1c, Ctdnep1, Noa1, Atp7a, Ankrd17, Vegfa, Eng, Xrcc2,
Parp2, Cpap, Pmm2, Kif3a, Gabpb1, Rere, Ythdc1, Myo18b, Med23, Srd5a3, Poglut1, Gt(ROSA)26Sor, Thbd, Otx2, Slc20a1, Cxadr, Cdk1, Vrtn, Cabin1, Creld1, Tfap2c, Slc25a32, Pxn, Efemp2, Srf,
Cnbp, Spint2, Nubpl, Fkbp8, Med12, Fgf16, Ccm2, Egfr, Usp22, Mdfi, Atp2c1, Ehbp1, Pofut2, Map4k4, Ttn, Lemd3, Opa1, Pdss2, Casp8, Arid2, Tax1bp1, Setd2, 2700049A03Rik, Zmym2, Daxx,
Msgn1, Cenpa, Rspo3, Ube2n, Yme1l1, Setd1b, Nrg1, Rbl2, Dll1, Ift122, Brd2, Vcl, Map3k20, Tek, Rasip1, Epcam, Mecr, Gjc1, Wdr1, Cflar, Taf4, Afdn, Dhodh, Men1, Socs3,
Furin, Ets2, Itgb1, Kdr, Pip4p1, Vps4b, Rab23, Sp2, Fdft1, Kit, Fhod3, Cdh1, Setd5, Vps54, Ptch1, Elf5, Paxip1, Enpp2, Pkn2, Rest, C2cd3, Map2k4, Arid3b, Adam10, Acvr1b,
Smn1, Pinlyp, Ctcf, Rheb, Lmo2, Tgfbr2, Lias, Denr, Ctnnb1, Xrn1, Jun, Ptpn12, Hand2, Myl7, Uba5, Rev3l, Tmem100, Wdr83, B4gat1, Zfp110, Calcr, Grb2, Syna, Gata1, Ankrd11,
Rapgef2, G6pdx, Kctd5, Procr, Alg3, Rpl22l1, Numb, Klf6, Jph2, Kif3b, Txnrd1, Amn, Etv2, Fkrp, Adgrg6, Nup133, Slc2a1, Chd8, Fzr1, Mthfd1, Htt, Kdm2a, Ddi2, Ccnc, Icmt,
Tead1, Npm1, Elp1, Ppp1r2, Kmt2a, Ppox, Gng5, Axin1, Ptpn23, Nr6a1, Ptprb, Plpp3
